# SRF (serum response factor)

Organism: Homo sapiens
Source: TransmiR v3, ChIP-seq

Level 1: binding at a predicted promoter (362):
hsa-mir-10394, hsa-mir-10396a, hsa-mir-10396b, hsa-mir-10398, hsa-mir-10400, hsa-mir-10401, hsa-mir-10525, hsa-mir-10526, hsa-mir-10a, hsa-mir-11181, hsa-mir-11399, hsa-mir-11401, hsa-mir-1184-1, hsa-mir-1199, hsa-mir-1200, hsa-mir-12114, hsa-mir-12119, hsa-mir-12124, hsa-mir-12126, hsa-mir-12127, hsa-mir-12128, hsa-mir-12136, hsa-mir-1224, hsa-mir-1225, hsa-mir-1228,
hsa-mir-1229, hsa-mir-1234, hsa-mir-1237, hsa-mir-1238, hsa-mir-1244-1, hsa-mir-1255a, hsa-mir-1255b-2, hsa-mir-1258, hsa-mir-125b-1, hsa-mir-1284, hsa-mir-1289-1, hsa-mir-129-2, hsa-mir-1293, hsa-mir-1301, hsa-mir-1302-10, hsa-mir-1302-2, hsa-mir-1302-3, hsa-mir-1302-5, hsa-mir-1303, hsa-mir-132, hsa-mir-137, hsa-mir-139, hsa-mir-141, hsa-mir-146b, hsa-mir-1470,
hsa-mir-151b, hsa-mir-1538, hsa-mir-15b, hsa-mir-16-2, hsa-mir-181c, hsa-mir-181d, hsa-mir-184, hsa-mir-1843, hsa-mir-185, hsa-mir-190a, hsa-mir-191, hsa-mir-1913, hsa-mir-192, hsa-mir-194-2, hsa-mir-195, hsa-mir-196a-1, hsa-mir-197, hsa-mir-200c, hsa-mir-202, hsa-mir-212, hsa-mir-218-2, hsa-mir-23b, hsa-mir-24-1, hsa-mir-2467, hsa-mir-2682,
hsa-mir-27b, hsa-mir-2861, hsa-mir-3116-2, hsa-mir-3122, hsa-mir-3130-1, hsa-mir-3137, hsa-mir-3143, hsa-mir-3155b, hsa-mir-3156-1, hsa-mir-3158-2, hsa-mir-3167, hsa-mir-3178, hsa-mir-3179-2, hsa-mir-3179-3, hsa-mir-3180-1, hsa-mir-3180-2, hsa-mir-3180-5, hsa-mir-3183, hsa-mir-3184, hsa-mir-3185, hsa-mir-3188, hsa-mir-3191, hsa-mir-3194, hsa-mir-3196, hsa-mir-3200,
hsa-mir-320b-1, hsa-mir-330, hsa-mir-335, hsa-mir-339, hsa-mir-340, hsa-mir-345, hsa-mir-34a, hsa-mir-3529, hsa-mir-3605, hsa-mir-3609, hsa-mir-3614, hsa-mir-3615, hsa-mir-3648-1, hsa-mir-3648-2, hsa-mir-3649, hsa-mir-3661, hsa-mir-3663, hsa-mir-3664, hsa-mir-3675, hsa-mir-3678, hsa-mir-3688-2, hsa-mir-3714, hsa-mir-371b, hsa-mir-375, hsa-mir-378d-1,
hsa-mir-378h, hsa-mir-378i, hsa-mir-3913-1, hsa-mir-3913-2, hsa-mir-3919, hsa-mir-3921, hsa-mir-3925, hsa-mir-3926-1, hsa-mir-3928, hsa-mir-3943, hsa-mir-3945, hsa-mir-3960, hsa-mir-3978, hsa-mir-422a, hsa-mir-425, hsa-mir-4253, hsa-mir-4256, hsa-mir-4260, hsa-mir-4267, hsa-mir-4294, hsa-mir-4304, hsa-mir-4323, hsa-mir-4324, hsa-mir-4326, hsa-mir-4436b-1,
hsa-mir-4440, hsa-mir-4441, hsa-mir-4443, hsa-mir-4451, hsa-mir-4465, hsa-mir-4473, hsa-mir-4474, hsa-mir-4477a, hsa-mir-4478, hsa-mir-4479, hsa-mir-4481, hsa-mir-4487, hsa-mir-449a, hsa-mir-449b, hsa-mir-449c, hsa-mir-4503, hsa-mir-4505, hsa-mir-4508, hsa-mir-4513, hsa-mir-4526, hsa-mir-4527, hsa-mir-4530, hsa-mir-4531, hsa-mir-4632, hsa-mir-4638,
hsa-mir-4640, hsa-mir-4652, hsa-mir-4654, hsa-mir-4656, hsa-mir-4660, hsa-mir-4664, hsa-mir-4665, hsa-mir-4667, hsa-mir-4671, hsa-mir-4672, hsa-mir-4678, hsa-mir-4681, hsa-mir-4686, hsa-mir-4687, hsa-mir-4691, hsa-mir-4714, hsa-mir-4716, hsa-mir-4724, hsa-mir-4726, hsa-mir-4728, hsa-mir-4729, hsa-mir-4731, hsa-mir-4734, hsa-mir-4736, hsa-mir-4737,
hsa-mir-4739, hsa-mir-4741, hsa-mir-4746, hsa-mir-4754, hsa-mir-4755, hsa-mir-4757, hsa-mir-4764, hsa-mir-4771-2, hsa-mir-4772, hsa-mir-4787, hsa-mir-4793, hsa-mir-4796, hsa-mir-4797, hsa-mir-4801, hsa-mir-483, hsa-mir-497, hsa-mir-4999, hsa-mir-5002, hsa-mir-5003, hsa-mir-5004, hsa-mir-5087, hsa-mir-5190, hsa-mir-548aa-2, hsa-mir-548ac, hsa-mir-548ai,
hsa-mir-548ak, hsa-mir-548aw, hsa-mir-548ay, hsa-mir-548d-2, hsa-mir-548f-1, hsa-mir-548f-3, hsa-mir-548j, hsa-mir-548n, hsa-mir-548q, hsa-mir-548s, hsa-mir-548u, hsa-mir-548v, hsa-mir-554, hsa-mir-556, hsa-mir-5571, hsa-mir-5586, hsa-mir-561, hsa-mir-564, hsa-mir-568, hsa-mir-5680, hsa-mir-569, hsa-mir-5692c-2, hsa-mir-5696, hsa-mir-5698, hsa-mir-5700,
hsa-mir-5703, hsa-mir-5704, hsa-mir-5708, hsa-mir-5787, hsa-mir-582, hsa-mir-584, hsa-mir-585, hsa-mir-592, hsa-mir-601, hsa-mir-6068, hsa-mir-607, hsa-mir-6073, hsa-mir-6077, hsa-mir-6080, hsa-mir-6081, hsa-mir-6083, hsa-mir-611, hsa-mir-6129, hsa-mir-613, hsa-mir-6132, hsa-mir-615, hsa-mir-623, hsa-mir-626, hsa-mir-632, hsa-mir-639,
hsa-mir-6504, hsa-mir-6505, hsa-mir-6508, hsa-mir-651, hsa-mir-6511a-2, hsa-mir-6511a-4, hsa-mir-6511b-2, hsa-mir-652, hsa-mir-661, hsa-mir-663a, hsa-mir-670, hsa-mir-671, hsa-mir-6722, hsa-mir-6724-1, hsa-mir-6724-2, hsa-mir-6724-3, hsa-mir-6724-4, hsa-mir-6730, hsa-mir-6740, hsa-mir-6755, hsa-mir-6756, hsa-mir-6757, hsa-mir-6760, hsa-mir-6765, hsa-mir-6770-2,
hsa-mir-6772, hsa-mir-6779, hsa-mir-6784, hsa-mir-6787, hsa-mir-6796, hsa-mir-6797, hsa-mir-6798, hsa-mir-6800, hsa-mir-6806, hsa-mir-6809, hsa-mir-6810, hsa-mir-6813, hsa-mir-6825, hsa-mir-6826, hsa-mir-6828, hsa-mir-6829, hsa-mir-6835, hsa-mir-6846, hsa-mir-6854, hsa-mir-6859-2, hsa-mir-6861, hsa-mir-6863, hsa-mir-6871, hsa-mir-6872, hsa-mir-6876,
hsa-mir-6880, hsa-mir-6881, hsa-mir-6883, hsa-mir-6886, hsa-mir-6887, hsa-mir-6893, hsa-mir-7-3, hsa-mir-7113, hsa-mir-7114, hsa-mir-7150, hsa-mir-7152, hsa-mir-7153, hsa-mir-7154, hsa-mir-759, hsa-mir-7845, hsa-mir-7846, hsa-mir-7850, hsa-mir-7854, hsa-mir-7855, hsa-mir-7973-2, hsa-mir-7976, hsa-mir-7978, hsa-mir-8059, hsa-mir-8065, hsa-mir-8066,
hsa-mir-8072, hsa-mir-8075, hsa-mir-8076, hsa-mir-9-2, hsa-mir-9-3, hsa-mir-92b, hsa-mir-9851, hsa-mir-9898, hsa-mir-9900, hsa-mir-9903, hsa-mir-9985, hsa-mir-9986

Level 2: binding at a promoter supported by high-throughput data (330):
hsa-let-7a-2, hsa-let-7f-2, hsa-mir-1-1, hsa-mir-100, hsa-mir-103a-1, hsa-mir-103a-2, hsa-mir-1178, hsa-mir-1180, hsa-mir-1181, hsa-mir-1226, hsa-mir-1227, hsa-mir-1236, hsa-mir-1253, hsa-mir-1254-1, hsa-mir-126, hsa-mir-1273c, hsa-mir-1273d, hsa-mir-1278, hsa-mir-128-1, hsa-mir-1281, hsa-mir-1287, hsa-mir-1288, hsa-mir-1290, hsa-mir-1302-4, hsa-mir-1304,
hsa-mir-1306, hsa-mir-1307, hsa-mir-1322, hsa-mir-133a-2, hsa-mir-1469, hsa-mir-147b, hsa-mir-148b, hsa-mir-1537, hsa-mir-1539, hsa-mir-186, hsa-mir-187, hsa-mir-1908, hsa-mir-1909, hsa-mir-1914, hsa-mir-193a, hsa-mir-196b, hsa-mir-1976, hsa-mir-200a, hsa-mir-200b, hsa-mir-21, hsa-mir-2116, hsa-mir-22, hsa-mir-2276, hsa-mir-2277, hsa-mir-2278,
hsa-mir-2355, hsa-mir-26b, hsa-mir-28, hsa-mir-2909, hsa-mir-29b-2, hsa-mir-29c, hsa-mir-301a, hsa-mir-3064, hsa-mir-30b, hsa-mir-30c-1, hsa-mir-30d, hsa-mir-30e, hsa-mir-3115, hsa-mir-3121, hsa-mir-3127, hsa-mir-3128, hsa-mir-3130-2, hsa-mir-3136, hsa-mir-3138, hsa-mir-3140, hsa-mir-3146, hsa-mir-3150a, hsa-mir-3153, hsa-mir-3155a, hsa-mir-3158-1,
hsa-mir-3160-1, hsa-mir-3162, hsa-mir-3164, hsa-mir-3165, hsa-mir-3170, hsa-mir-3175, hsa-mir-3177, hsa-mir-3179-1, hsa-mir-3179-4, hsa-mir-3181, hsa-mir-3192, hsa-mir-3199-2, hsa-mir-32, hsa-mir-320a, hsa-mir-320b-2, hsa-mir-33a, hsa-mir-3607, hsa-mir-3610, hsa-mir-3618, hsa-mir-3651, hsa-mir-3652, hsa-mir-3654, hsa-mir-3655, hsa-mir-3656, hsa-mir-365b,
hsa-mir-3662, hsa-mir-3677, hsa-mir-3680-1, hsa-mir-3909, hsa-mir-3910-2, hsa-mir-3912, hsa-mir-3915, hsa-mir-3929, hsa-mir-3938, hsa-mir-3939, hsa-mir-3940, hsa-mir-3941, hsa-mir-3944, hsa-mir-423, hsa-mir-4258, hsa-mir-4274, hsa-mir-4287, hsa-mir-429, hsa-mir-4295, hsa-mir-4297, hsa-mir-4308, hsa-mir-4320, hsa-mir-4424, hsa-mir-4434, hsa-mir-4435-1,
hsa-mir-4435-2, hsa-mir-4444-1, hsa-mir-4447, hsa-mir-4448, hsa-mir-4453, hsa-mir-4470, hsa-mir-4482, hsa-mir-4485, hsa-mir-4500, hsa-mir-4506, hsa-mir-4511, hsa-mir-4512, hsa-mir-4515, hsa-mir-4517, hsa-mir-4522, hsa-mir-4523, hsa-mir-4535, hsa-mir-454, hsa-mir-455, hsa-mir-4637, hsa-mir-4642, hsa-mir-4644, hsa-mir-4646, hsa-mir-4647, hsa-mir-4651,
hsa-mir-4655, hsa-mir-4657, hsa-mir-4663, hsa-mir-4666a, hsa-mir-4680, hsa-mir-4688, hsa-mir-4690, hsa-mir-4695, hsa-mir-4706, hsa-mir-4720, hsa-mir-4721, hsa-mir-4723, hsa-mir-4725, hsa-mir-4727, hsa-mir-4730, hsa-mir-4738, hsa-mir-4743, hsa-mir-4744, hsa-mir-4745, hsa-mir-4748, hsa-mir-4749, hsa-mir-4750, hsa-mir-4761, hsa-mir-4765, hsa-mir-4779,
hsa-mir-4781, hsa-mir-4782, hsa-mir-4784, hsa-mir-4786, hsa-mir-4798, hsa-mir-499a, hsa-mir-5000, hsa-mir-5001, hsa-mir-5006, hsa-mir-5009, hsa-mir-5047, hsa-mir-5088, hsa-mir-5089, hsa-mir-5091, hsa-mir-5094, hsa-mir-5194, hsa-mir-544b, hsa-mir-548a-3, hsa-mir-548ar, hsa-mir-548e, hsa-mir-548f-5, hsa-mir-548o-2, hsa-mir-558, hsa-mir-5581, hsa-mir-5585,
hsa-mir-559, hsa-mir-562, hsa-mir-5690, hsa-mir-5695, hsa-mir-5697, hsa-mir-576, hsa-mir-580, hsa-mir-583, hsa-mir-588, hsa-mir-589, hsa-mir-591, hsa-mir-593, hsa-mir-597, hsa-mir-604, hsa-mir-6070, hsa-mir-608, hsa-mir-6084, hsa-mir-609, hsa-mir-612, hsa-mir-6125, hsa-mir-6133, hsa-mir-614, hsa-mir-620, hsa-mir-624, hsa-mir-625,
hsa-mir-628, hsa-mir-629, hsa-mir-630, hsa-mir-635, hsa-mir-636, hsa-mir-637, hsa-mir-638, hsa-mir-640, hsa-mir-641, hsa-mir-647, hsa-mir-6511a-1, hsa-mir-6511b-1, hsa-mir-6512, hsa-mir-6513, hsa-mir-6514, hsa-mir-6516, hsa-mir-658, hsa-mir-659, hsa-mir-6728, hsa-mir-6729, hsa-mir-6735, hsa-mir-6738, hsa-mir-6739, hsa-mir-6743, hsa-mir-6748,
hsa-mir-6751, hsa-mir-6752, hsa-mir-6753, hsa-mir-6758, hsa-mir-6759, hsa-mir-6762, hsa-mir-6766, hsa-mir-6769a, hsa-mir-6770-1, hsa-mir-6776, hsa-mir-6778, hsa-mir-6780b, hsa-mir-6781, hsa-mir-6785, hsa-mir-6789, hsa-mir-6793, hsa-mir-6794, hsa-mir-6801, hsa-mir-6802, hsa-mir-6803, hsa-mir-6804, hsa-mir-6812, hsa-mir-6816, hsa-mir-6817, hsa-mir-6819,
hsa-mir-6822, hsa-mir-6823, hsa-mir-6824, hsa-mir-6831, hsa-mir-6832, hsa-mir-6838, hsa-mir-6840, hsa-mir-6842, hsa-mir-6843, hsa-mir-6844, hsa-mir-6847, hsa-mir-6848, hsa-mir-6849, hsa-mir-6850, hsa-mir-6851, hsa-mir-6852, hsa-mir-6853, hsa-mir-6855, hsa-mir-6856, hsa-mir-6859-1, hsa-mir-6859-3, hsa-mir-6862-1, hsa-mir-6862-2, hsa-mir-6864, hsa-mir-6865,
hsa-mir-6866, hsa-mir-6868, hsa-mir-6874, hsa-mir-6877, hsa-mir-6878, hsa-mir-6879, hsa-mir-6884, hsa-mir-6889, hsa-mir-6890, hsa-mir-6892, hsa-mir-7109, hsa-mir-7111, hsa-mir-7161, hsa-mir-761, hsa-mir-762, hsa-mir-769, hsa-mir-7843, hsa-mir-7851, hsa-mir-7974, hsa-mir-8077, hsa-mir-873, hsa-mir-876, hsa-mir-877, hsa-mir-933, hsa-mir-937,
hsa-mir-938, hsa-mir-939, hsa-mir-940, hsa-mir-943, hsa-mir-98
